Organism: Homo sapiens
Source: Enrichr library Rummagene signatures
Set type: gene sets mined from supplementary tables of open-access papers
Resource: https://rummagene.com/

Labelled down (285):
FBL, RPL3, TNFRSF10A, BRCA1, RFC3, DAG1, CKS1B, INHBE, KIF13A, WDR3, KIF11, HSD17B10, ATIC, TYMS, CDT1, SPC25, TFAP2B, ILF2, HJURP, RAI14, ANP32E, CCNE2, GINS2, HMGA2, FEN1,
DUSP14, HMBS, CHEK2, KIF18B, ILK, TST, HAT1, EZH2, MSX1, PAX3, MCM7, PARP1, NHP2, PLSCR1, CENPW, RPL7A, MCM10, GREB1, STIL, NUP85, E2F7, SRSF2, LEF1, ZNF367, MKI67,
G6PD, SNRPB, CDC6, TERT, TP53, USP1, UBE2C, CDH2, HHIP, FBXO5, RUMY4, AEN, LMNB1, RRM2, SRM, SMC4, PHGDH, GEN1, GLI1, CENPF, FZD10, SLC25A13, ATP6V1B1, TFDP3, RAD51AP1,
ESPL1, MYBL2, PAK4, MTHFD1, CENPK, TIPIN, SMARCC1, SMC2, TUBB4B, IER2, GMNN, RUMY2, NCAPG, ASF1B, CDK4, MYBL1, DNMT1, CCNF, DEPDC1B, PRKDC, HOXB1, RRS1, NUP88, UHRF1, RPSA2,
SPAG5, SGO2, ORC1, NME1, RPLP0P6, RPS7, PLAGL1, POLE3, CENPU, CHEK1, RPLP0, LBR, NFKBIB, G3BP1, EIF3E, PLEKHA7, UTP14A, RPS3, MTAP, EGFR, PTTG1, RPS2, RUMY1, GINS3, FOXM1,
AR, GRIN2C, PTX3, CDC20, EXOSC5, SDK2, ISG20, AATF, SMAD3, ADIPOQ, RPL6, MRPL3, DHFR, SHCBP1, RUVBL1, ATAD5, TRIP13, PHLDB2, NCAPG2, GTF2H2, PMM2, TMEM109, RPSA, PYGL, NOTCH2,
SUV39H1, PSMG1, TCF19, UTP14C, KIF4B, KIF4A, MYL4, XRCC5, BIRC5, SACK1D, TNFRSF1B, RNASEH2A, ASCC3, KIF14, HSPG2, RAD54L, FASN, CDK1, RFC4, CTNNAL1, COL2A1, PTTG2, CDCA7, ASPM, NET1,
ZEB2, NCAPD2, EBNA1BP2, CDC45, IFRD2, ATAD2, TPR, BOLA2B, WDR72, RFC5, PFN1, PTTG3P, DHFR2, TFDP1, MCM4, CTPS1, BRMS1L, MCM6, NEIL3, MLEC, ICMT, DPH2, GTF2H2C, CHAC2, HNRNPM,
LYAR, DTL, ZWINT, TEX10, DEK, GLI3, NES, CCDC86, CDCA4, NUF2, TPX2, DAXX, WDR43, NUSAP1, LAP3, RAD51C, DMRTA1, DBF4, TACC3, TIMELESS, MCM3, SDC1, VRK1, TNFRSF10D, MELK,
OIP5, TNFRSF10C, TOMM34, SKA1, SLC2A1, CDCA3, ZBTB21, KIF2C, NUDT5, PPP1CC, E2F8, RRM1, FKBP5, BOLA2, ACTL6A, GTF2H2C_2, HES3, RUMY3, DLGAP5, USP7, CDC25A, KIF23, NFATC3, NFKB2, EEF2,
CRABP2, ECI1, MSH6, PLK1, HMMR, CCT5, NUP62, RFC2, TK1, MCM2, PFAS, DNTTIP2, AURKB, LIG1, GEMIN5, PUS1, E2F2, NOTCH3, APEX1, HES5, KIF20A, RAN, C1QBP, FST, DERA,
TNFRSF10B, DEPDC1, CASP7, AURKA, NCAPH, PAICS, CDCA8, BAX, EXO1, CIT

Gene list: PMC8113295-204 2021 3024 MOESM2 ESM.xlsx-down DEGs overlap-Gene ID
Study: PMC8113295
